Organism: Mus musculus
Source: miEAA, miRWalk GO mature

microRNAs (5):
- mmu-miR-324-3p
- mmu-miR-17-5p
- mmu-miR-758-3p
- mmu-miR-181a-5p
- mmu-miR-425-5p

microRNA set: GO0048678 response to axon injury
